Organism: Schizosaccharomyces pombe
Source: Gene Ontology annotations
Aspect: biological process
Evidence codes: IGI genetic interaction; IMP mutant phenotype; IPI physical interaction

Genes annotated directly (8):
- gef1 (RhoGEF for Cdc42 (Gef1)): involved in, IGI with cdc42 PMID:12529446; IGI with shk1 PMID:12529446; IMP PMID:12529446
- mob2 (protein kinase activator Mob2): involved in, IMP PMID:12456722
- mor2 (morphogenesis protein Mor2): involved in, IMP PMID:12234926; IMP PMID:16096637
- nak1 (PAK-like kinase Nak1): involved in, IMP PMID:16096637
- orb6 (serine/threonine protein kinase Orb6): involved in, IMP PMID:16325501; IMP PMID:9636183
- pmo25 (mo25 family protein Pmo25): involved in, IMP PMID:16325501
- ppk11 (PAK-like kinase Ppk11): involved in, IGI with pmo25 PMID:20826805; IPI with pmo25 PMID:20826805
- skb1 (protein arginine N-methyltransferase Skb1): involved in, IGI with orb6 PMID:12646585

Further genes annotated to more specific terms (2):
cka1 shk1

GO term: regulation of establishment or maintenance of bipolar cell polarity regulating cell shape
Any process that modulates the frequency, rate or extent of establishment or maintenance of bipolar cell polarity regulating cell shape.
Identifier: GO:2000100
Parent terms: is a regulation of establishment or maintenance of bipolar cell polarity; is a regulation of establishment or maintenance of cell polarity regulating cell shape
Regulates: regulates establishment or maintenance of bipolar cell polarity regulating cell shape
Child terms with annotated genes: regulation of maintenance of bipolar cell polarity regulating cell shape (1); positive regulation of establishment or maintenance of bipolar cell polarity regulating cell shape (4)
